Organism: Sus scrofa
Source: Gene Ontology annotations
Aspect: molecular function
Evidence codes: IBA biological aspect of ancestor; IEA electronic annotation

Genes annotated directly (5):
- GPR3: enables, IBA
- GPR6: enables, IBA
- LOC110255904: enables, IBA
- S1PR1: enables, IEA; IBA
- S1PR2: enables, IEA; IBA

Genes annotated directly: enables, IEA (5):
SPHK1, S1PR5, S1PR4, SPHK2, S1PR3

GO term: sphingosine-1-phosphate receptor activity
Combining with the sphingolipid sphingosine-1-phosphate (S1P), and transmitting the signal across the membrane by activating an associated G-protein.
Identifier: GO:0038036
Synonyms: S1P receptor activity
Parent terms: is a bioactive lipid receptor activity
